Organism: Homo sapiens
Source: Rat Genome Database disease ontology annotations
Evidence codes: EXP inferred from experiment; ISO sequence orthology

Genes annotated directly (3):
- TBX1 (T-box transcription factor 1): ISO PMID:28105375
- NOG (noggin): ISO PMID:18096605
- EYA1 (EYA transcriptional coactivator and phosphatase 1): EXP from CTD PMID:10471511

Further genes annotated to more specific terms (7):
- GJB6 (gap junction protein beta 6)
- POU3F4 (POU class 3 homeobox 4)
- COL2A1 (collagen type II alpha 1 chain)
- TBX22 (T-box transcription factor 22)
- PIGL (phosphatidylinositol glycan anchor biosynthesis class L)
- GJB2 (gap junction protein beta 2)
- MAP3K7 (mitogen-activated protein kinase kinase kinase 7)

Disease: Conductive Hearing Loss
Hearing loss due to interference with the mechanical reception or amplification of sound to the COCHLEA. The interference is in the outer or middle ear involving the EAR CANAL; TYMPANIC MEMBRANE; or EAR OSSICLES.
Identifier: DOID:9003483
Parent terms: is a Hearing Loss
Child terms with annotated genes: multiple epiphyseal dysplasia with myopia and deafness (1); X-linked deafness 2 (3); Abruzzo-Erickson syndrome (1); CHIME syndrome (1); cardiospondylocarpofacial syndrome (1)
